GO Biological Process Annotations 2025
Organism: Homo sapiens
Source: Harmonizome
curated annotations of genes with biological processes

MAVS, PJVK (regulation of peroxisome organization; Any process that modulates the frequency, rate or extent of peroxisome organization. (Gene Ontology, GO_1900063))
PM20D1 (cellular response to ammonium ion; Any process that results in a change in state or activity of a cell (in terms of movement, secretion, enzyme production, gene expression, etc.) as a result of an ammonium ion stimulus. (Gene Ontology, GO_0071242))
NAT8, NOSIP (negative regulation of nitric-oxide synthase activity; Any process that stops or reduces the activity of the enzyme nitric-oxide synthase. (Gene Ontology, GO_0051001))
FXR1, PKP1, PKP3 (negative regulation of mRNA metabolic process; Any process that stops, prevents or reduces the frequency, rate or extent of mRNA metabolic process. (Gene Ontology, GO_1903312))
SORD (xylitol metabolic process)
PRKDC (regulation of platelet formation)
CCR2, HMOX1, IL6, MAPK9, TLR3, TNF (inflammatory response to wounding)
SLC7A10 (D-alanine transmembrane transport)
AKT2, NCK1, PKP1 (regulation of cap-dependent translational initiation; Any process that modulates the frequency, rate or extent of cap-dependent translational initiation. (Gene Ontology, GO_1903674))
SUPV3L1 (cytoplasmic RNA surveillance; The set of processes involved in identifying and degrading defective or aberrant RNAs within the cytoplasm. (Gene Ontology, GO_0071026))
ARL8B, NRP1 (protein localization to early endosome; A process in which a protein is transported to, or maintained in, a location within an early endosome. (Gene Ontology, GO_1902946))
ENG, RTN4, WNT7B (central nervous system vasculogenesis; The differentiation of endothelial cells from progenitor cells during blood vessel development, and the de novo formation of blood vessels and tubes in the central nervous system. The capillary endothelial cells in the brain are specialized to form the blood-brain barrier. (Gene Ontology, GO_0022009))
SALL1 (ureteric bud invasion; The process in which the ureteric bud grows along its axis and contributes to the formation of the metanephros. (Gene Ontology, GO_0072092))
BNIP1, VCPIP1 (endoplasmic reticulum membrane fusion; The joining of 2 or more lipid bilayer membranes that surround the endoplasmic reticulum. (Gene Ontology, GO_0016320))
CRY2 (photoreactive repair; The repair of UV-induced T-T, C-T and C-C dimers by directly reversing the damage to restore the original pyrimidines. (Gene Ontology, GO_0000719))
ZBED1 (protein autosumoylation)
GNPTAB, GNPTG (N-glycan processing to lysosome; The modification of high-mannose N-glycans by UDP-N-acetylglucosamine-lysosomal-enzyme N-acetylglucosaminephosphotransferase and the subsequent removal of the N-acetylglucosamine residues yielding mannose-6-P that occurs in the ER-Golgi apparatus to N-glycans destined for the lysosome. (Gene Ontology, GO_0016256))
SLC15A1, SLC15A2, SLC15A3, SLC15A4 (dipeptide transmembrane transport)
ADAM9, ATP13A2, D2HGDH, LRRK2, PRKN, SLFN14 (response to manganese ion; Any process that results in a change in state or activity of a cell or an organism (in terms of movement, secretion, enzyme production, gene expression, etc.) as a result of a manganese ion stimulus. (Gene Ontology, GO_0010042))
EEF2K (myosin II filament organization)
MDGA1 (regulation of synaptic membrane adhesion)
FGF1, SALL1 (ureteric bud elongation; The developmental growth in which the ureteric bud grows along its axis beginning with the growth of the primary ureteric bud and ending when the branches of the bud have elongated. (Gene Ontology, GO_0060677))
SLC5A1, SLC5A3 (fucose transmembrane transport)
BCKDK, PDK2, PDK3, PDK4, PDPK1, TPK1 (regulation of acyl-CoA biosynthetic process; Any process that modulates the frequency, rate or extent of the chemical reactions and pathways resulting in the formation of acyl-CoA. (Gene Ontology, GO_0050812))
SLC22A16 (spermidine transmembrane transport)
DUS1L, DUS2, DUS3L, DUS4L (tRNA dihydrouridine synthesis; The process whereby a uridine in a transfer RNA is converted to dihydrouridine. (Gene Ontology, GO_0002943))
GSK3A (regulation of UDP-glucose catabolic process; Any process that modulates the rate, frequency or extent of UDP-glucose catabolism. UDP-glucose catabolic processes are the chemical reactions and pathways resulting in the breakdown of UDP-glucose, uridinediphosphoglucose, a substance composed of glucose in glycosidic linkage with uridine diphosphate. (Gene Ontology, GO_0010904))
SFXN1, SFXN2, SFXN3 (serine import into mitochondrion)
OSTC, PDF, STT3A, STT3B (co-translational protein modification; The process of covalently altering one or more amino acids in a protein after translation has begun but before the protein has been released from the ribosome. (Gene Ontology, GO_0043686))
FBXO5 (regulation of mesenchymal stem cell migration)
